epoxide hydrolase activity
Macaca mulatta, Gene Ontology annotations

Catalysis of the reaction: an epoxide + H2O = an ethanediol.

Identifier: GO:0004301
Parent terms: is a ether hydrolase activity
Child terms with annotated genes: phenanthrene-epoxide hydrolase activity (1); cis-stilbene-oxide hydrolase activity (1)
Aspect: molecular function
Evidence codes: IBA biological aspect of ancestor; IEA electronic annotation

Genes annotated directly (5):
- EPHX1 (epoxide hydrolase 1): enables, IBA; IEA
- EPHX2 (epoxide hydrolase 2): enables, IEA; IBA
- EPHX3 (epoxide hydrolase 3): enables, IBA; IEA
- EPHX4 (epoxide hydrolase 4): enables, IEA
- LTA4H (leukotriene A4 hydrolase): enables, IBA; IEA

Further genes annotated to more specific terms (1):
AKR7A2
